Organism: Aspergillus nidulans FGSC A4
Source: Gene Ontology annotations
Aspect: molecular function
Evidence codes: IDA direct assay; IEA electronic annotation; ISS sequence or structural similarity

Genes annotated directly (2):
- faeC: enables, IDA PMID:16844780; IDA PMID:22770893; IEA
- faeB: enables, IDA PMID:17043824; IEA; ISS

Genes annotated directly: enables, IEA (8):
ANIA_02697 ANIA_04040 ANIA_05777 ANIA_07213 ANIA_08046 ANIA_09203 ANIA_09264 ANIA_10605

GO term: feruloyl esterase activity
Catalysis of the reaction: feruloyl-polysaccharide + H2O = ferulate + polysaccharide.
Identifier: GO:0030600
Synonyms: cinnamoyl ester hydrolase activity
Parent terms: is a carboxylic ester hydrolase activity
